GO term: aromatase activity
Species: Gallus gallus
Database: Gene Ontology annotations
Description: Catalysis of the reaction: 3 O2 + 3 reduced [NADPH--hemoprotein reductase] + testosterone = 17beta-estradiol + formate + 4 H+ + 4 H2O + 3 oxidized [NADPH--hemoprotein reductase]. Also converts androst-4-ene-3,17-dione into estrone.
Identifier: GO:0070330
Parent terms: is a oxidoreductase activity, acting on paired donors, with incorporation or reduction of molecular oxygen, reduced flavin or flavoprotein as one donor, and incorporation of one atom of oxygen
Aspect: molecular function
Evidence codes: IBA biological aspect of ancestor; IEA electronic annotation

Genes annotated directly (1):
- CYP19A1 (cytochrome P450 family 19 subfamily A member 1): enables, IEA; IBA
